Organism: Homo sapiens
Source: miEAA, GO Annotations indirect mature

microRNAs (28):
- hsa-let-7e-5p
- hsa-miR-130a-3p
- hsa-miR-130b-3p
- hsa-miR-139-5p
- hsa-miR-1468-3p
- hsa-miR-148a-3p
- hsa-miR-148b-3p
- hsa-miR-152-3p
- hsa-miR-19a-3p
- hsa-miR-19b-3p
- hsa-miR-2116-3p
- hsa-miR-301a-3p
- hsa-miR-301b-3p
- hsa-miR-3666
- hsa-miR-374b-5p
- hsa-miR-375-3p
- hsa-miR-4295
- hsa-miR-454-3p
- hsa-miR-4698
- hsa-miR-548aj-5p
- hsa-miR-548aw
- hsa-miR-548f-5p
- hsa-miR-548g-5p
- hsa-miR-548x-5p
- hsa-miR-590-3p
- hsa-miR-615-3p
- hsa-miR-7106-3p
- hsa-miR-885-5p

microRNA set: negative regulation of miRNA catabolic process (GO:2000626)
